Organism: Rattus norvegicus
Source: miEAA, miRWalk GO mature

microRNAs (5):
- rno-miR-124-3p
- rno-miR-320-3p
- rno-miR-18a-5p
- rno-miR-1-3p
- rno-miR-206-3p

microRNA set: GO0005496 steroid binding
